# GW831091X

Organism: Homo sapiens
Source: Probes & Drugs

Targets (11):
- CSNK2A3 (casein kinase 2 alpha 3): inhibitor; biochemical pActivity 6.11
- CDK6 (cyclin dependent kinase 6): inhibitor; biochemical pActivity 5.75
- CDK16 (cyclin dependent kinase 16): inhibitor; biochemical pActivity 5.81
- AKT3 (AKT serine/threonine kinase 3): inhibitor; biochemical pActivity 5.77
- CDK2 (cyclin dependent kinase 2): inhibitor; biochemical pActivity 6.31
- FLT3 (fms related receptor tyrosine kinase 3): inhibitor; biochemical pActivity 7.0
- CSNK2A1 (casein kinase 2 alpha 1): inhibitor; biochemical pActivity 6.11
- CSNK2A2 (casein kinase 2 alpha 2): inhibitor; biochemical pActivity 6.19
- CDK1 (cyclin dependent kinase 1): biochemical pActivity 6.7
- CDK5 (cyclin dependent kinase 5): inhibitor; biochemical pActivity 6.12
- MYLK3 (myosin light chain kinase 3): inhibitor; biochemical pActivity 5.74
